Gene list: rpl29
Organism: Homo sapiens
Source: Harmonizome dataset GeneRIF Biological Term Annotations
Set type: biological term
Association: gene-biological term associations from literature-supported statements describing functions of genes
Measurement: association by literature curation
ribosomal protein L29. Ribosomes, the organelles that catalyze protein synthesis, consist of a small 40S subunit and a large 60S subunit. Together these subunits are composed of 4 RNA species and approximately 80 structurally distinct proteins. This gene encodes a cytoplasmic ribosomal protein that is a component of the 60S subunit. The protein belongs to the L29E family of ribosomal proteins. The protein is also a peripheral membrane protein expressed on the cell surface that directly binds heparin. Although this gene was previously reported to map to 3q29-qter, it is believed that it is located at 3p21.3-p21.2. As is typical for genes encoding ribosomal proteins, there are multiple processed pseudogenes of this gene dispersed through the genome. [provided by RefSeq, Jul 2008] (NCBI Entrez Gene Database, 6159)

Genes (2):
- RPL26 (ribosomal protein L26)
- RPL29 (ribosomal protein L29)
